# PMC7338441-41419 2020 2723 MOESM3 ESM.docx-0-ABL2 ABL2

Organism: Homo sapiens
Source: Enrichr library Rummagene kinases
Set type: gene sets mined from supplementary tables of open-access papers
Resource: https://rummagene.com/

Genes (66):
CBL IKBKE TAF1 FGF4 FLT4 PTPRT CREBBP HLA-DRB1 ALOX12B TAF1L H1-2 H3C14 KMT2C PBRM1 SMAD4 ARID5B RAD51D H3C15 MSH2 XPC RECQL4 CYP1B1 TP53 CD79B GATA2
BORCS8-MEF2B YAP1 KDM5C NUP93 HSD3B1 HLA-DRB5 IRF2 SF3B1 PIK3C2G SOX17 EWSR1 HSD3B2 MAP3K14 BCL2L2 EED EZH1 HLA-DRB3 PPP2R1A UPF1 NRAS NF2 RRM1 LYN HLA-DRB4 STAT3
RPS6KA4 MEF2B EPAS1 PRKDC RYBP TET2 AXL DICER1 H3C13 FANCL CDKN2A PLCG2 GPS2 ERCC2 CUL3 BRD4

Study: PMC7338441
